Marden-Walker syndrome
Homo sapiens, Enrichr library Rare Diseases AutoRIF ARCHS4 Predictions

Set type: genes associated with a disease
Resource: https://amp.pharm.mssm.edu/geneshot/

Genes (200):
ABL1, ACAP3, ACTN1, ACTN4, ADD1, ADGRA2, AKT1, ANAPC2, ANKRD52, AP2M1, APP, ARFGAP1, ARHGAP35, ARHGEF17, ATN1, ATXN2L, ATXN7L3, BAG6, BCAR1, BCL9L, BTBD2, CAPNS1, CD151, CD248, CD81,
CDC42BPB, CDC42EP1, CENPB, CEP170B, CHD3, CHPF, CHPF2, CIC, CITED2, CKAP4, CLCN7, CLIP2, CLPTM1, CLSTN3, CNOT12, CNTNAP1, COL12A1, COL16A1, COL1A1, COL5A1, COL6A1, COL6A2, CSPG4, CTIF, CYB5R3,
CYTH3, DAB2IP, DAPK3, DCTN1, DKK3, DVL3, EFEMP2, EHD2, EMILIN1, ERF, ERGIC1, EXOC7, FAM168B, FBXL19, FKBP10, FLNA, GALNT2, GANAB, GAS6, GDI1, GIPC1, GNB1, GNB2, GNL1, GPC1,
GPR107, GRINA, GTF3C1, HDLBP, IGSF8, INF2, INPPL1, INTS1, KIRREL1, KLC2, LAMB2, LAMC1, LASP1, LMF2, LMNA, LOXL1, LOXL2, LRP1, LTBP3, LZTS2, MAN1B1, MAP4, MAPK8IP3, MEGF8, MINK1,
MLLT1, MOGS, MPRIP, MRC2, MTCL2, MTSS2, MXD4, MXRA8, MYH9, MYO1C, NACC2, NAGLU, NCOR2, NDST1, NELFB, NFE2L1, NFIX, NIBAN2, NLGN2, NOMO1, NUCB1, P3H3, P4HB, PCOLCE, PDGFRB,
PFKL, PI4KA, PIEZO1, PIK3R2, PIP5K1C, PKD1, PKD1P1, PLOD1, PLOD3, PLPPR2, PLXNA1, PLXNB2, POFUT2, PRKCSH, PRR12, PRRC2A, PRRC2B, PTK7, PTMS, PTPA, PTPN23, PXDN, RAB11FIP5, RAB5C, RAI1,
REXO1, RIPOR1, RNF187, RP11-958N24.1, RUSC2, RUSF1, SBF1, SCAF1, SCRIB, SDF4, SEC61A1, SELENON, SERPINH1, SGSM2, SH3PXD2A, SHC1, SIN3B, SKI, SLC12A4, SLC38A10, SLC39A13, SLC39A7, SLC4A2, SORBS3, SPTAN1,
SREBF2, STRN4, SYDE1, TAOK2, TBC1D9B, TFE3, THY1, TIMP2, TMEM129, TMEM132A, TMEM184B, TMEM259, TNPO2, TNRC18, TOM1L2, TRIO, TTYH3, UBA1, UPF1, VASN, ZC3H7B, ZDHHC8, ZNF865, ZSWIM8, ZYX
